# Ganglioside GD1a (d18:0/26:1(17Z))

Organism: Homo sapiens
Source: Harmonizome dataset HMDB Metabolites of Enzymes
Set type: metabolite
Association: protein-metabolite associations by manual literature curation
Measurement: association by literature curation

Genes (39):
- B3GALT5 (beta-1,3-galactosyltransferase 5)
- B3GNT5 (UDP-GlcNAc:betaGal beta-1,3-N-acetylglucosaminyltransferase 5)
- CD1A (CD1a molecule)
- CD1B (CD1b molecule)
- CD1C (CD1c molecule)
- CD1D (CD1d molecule)
- CD1E (CD1e molecule)
- CPTP (ceramide-1-phosphate transfer protein)
- GBA2 (glucosylceramidase beta 2)
- GBGT1 (globoside alpha-1,3-N-acetylgalactosaminyltransferase 1 (FORS blood group))
- GLTP (glycolipid transfer protein)
- GLTPD2 (glycolipid transfer protein domain containing 2)
- GM2A (ganglioside GM2 activator)
- GPAA1 (glycosylphosphatidylinositol anchor attachment 1)
- LBP (lipopolysaccharide binding protein)
- NPC2 (NPC intracellular cholesterol transporter 2)
- PIGA (phosphatidylinositol glycan anchor biosynthesis class A)
- PIGB (phosphatidylinositol glycan anchor biosynthesis class B)
- PIGC (phosphatidylinositol glycan anchor biosynthesis class C)
- PIGF (phosphatidylinositol glycan anchor biosynthesis class F)
- PIGG (phosphatidylinositol glycan anchor biosynthesis class G (EMM blood group))
- PIGH (phosphatidylinositol glycan anchor biosynthesis class H)
- PIGK (phosphatidylinositol glycan anchor biosynthesis class K)
- PIGL (phosphatidylinositol glycan anchor biosynthesis class L)
- PIGM (phosphatidylinositol glycan anchor biosynthesis class M)
- PIGN (phosphatidylinositol glycan anchor biosynthesis class N)
- PIGO (phosphatidylinositol glycan anchor biosynthesis class O)
- PIGP (phosphatidylinositol glycan anchor biosynthesis class P)
- PIGQ (phosphatidylinositol glycan anchor biosynthesis class Q)
- PIGS (phosphatidylinositol glycan anchor biosynthesis class S)
- PIGT (phosphatidylinositol glycan anchor biosynthesis class T)
- PIGU (phosphatidylinositol glycan anchor biosynthesis class U)
- PIGV (phosphatidylinositol glycan anchor biosynthesis class V)
- PIGW (phosphatidylinositol glycan anchor biosynthesis class W)
- PIGX (phosphatidylinositol glycan anchor biosynthesis class X)
- PIGY (phosphatidylinositol glycan anchor biosynthesis class Y)
- PIGZ (phosphatidylinositol glycan anchor biosynthesis class Z (Gwada blood group))
- PLEKHA8 (pleckstrin homology domain containing A8)
- PLEKHA8P1 (pleckstrin homology domain containing A8 pseudogene 1)

Link: http://www.hmdb.ca/metabolites/HMDB11791
